Pinus banksiana: curated Gene Ontology annotations
Source: UniProt-GOA
Evidence codes: EXP inferred from experiment; IDA direct assay; ISS sequence or structural similarity

alpha-pinene metabolic process (biological process, GO:0018867)
- TPS-(-)A/Bpin1 ((-)-alpha-pinene synthase 1, chloroplastic): involved in, IDA PMID:23679205
- TPS-(-)Apin1 ((-)-alpha pinene synthase 1, chloroplastic): involved in, IDA PMID:23679205
- TPS-(+)Apin1 ((+)-alpha pinene synthase 1, chloroplastic): involved in, IDA PMID:23679205
- TPS-(-)Bpin2 ((-)-beta-pinene synthase 2, chloroplastic): involved in, IDA PMID:23679205
- TPS-(-)Bpin1 ((-)-beta-pinene synthase 1, chloroplastic): involved in, IDA PMID:23679205

geraniol biosynthetic process (biological process, GO:1903448)
- TPS-Aterp (Alpha terpineol synthase, chloroplastic): involved in, IDA PMID:23679205

green leaf volatile biosynthetic process (biological process, GO:0010597)
- TPS-(-)Bphell1 ((-)-beta-phellandrene synthase 1, chloroplastic): involved in, IDA PMID:23679205
- TPS-(-)A/Bpin1: involved in, IDA PMID:23679205
- TPS-(-)Apin1: involved in, IDA PMID:23679205
- TPS-(+)Apin1: involved in, IDA PMID:23679205
- TPS-(+)3car2 ((+)-3-carene synthase 2, chloroplastic): involved in, IDA PMID:23679205
- TPS-Aterp: involved in, IDA PMID:23679205
- TPS-mono2 (Monoterpene synthase like 2, chloroplastic): involved in, IDA PMID:23679205
- TPS-(+)3car1 ((+)-3-carene synthase 1, chloroplastic): involved in, IDA PMID:23679205
- TPS-(-)Bpin2: involved in, IDA PMID:23679205
- TPS-(-)Bpin1: involved in, IDA PMID:23679205
- TPS-mono1 (Monoterpene synthase like 1, chloroplastic): involved in, IDA PMID:23679205

terpenoid biosynthetic process (biological process, GO:0016114)
- TPS-(-)Bphell1: involved in, IDA PMID:23679205
- TPS-(-)A/Bpin1: involved in, IDA PMID:23679205
- TPS-(-)Apin1: involved in, IDA PMID:23679205
- TPS-(+)Apin1: involved in, IDA PMID:23679205
- TPS-(+)3car2: involved in, IDA PMID:23679205
- TPS-Aterp: involved in, IDA PMID:23679205
- TPS-mono2: involved in, IDA PMID:23679205
- TPS-(+)3car1: involved in, IDA PMID:23679205
- TPS-(-)Bpin2: involved in, IDA PMID:23679205
- TPS-(-)Bpin1: involved in, IDA PMID:23679205
- TPS-mono1: involved in, IDA PMID:23679205

(4S)-limonene synthase activity (molecular function, GO:0050552)
- TPS-Aterp: enables, IDA PMID:23679205

abietadiene synthase activity (molecular function, GO:0050554)
- TPS-LAS1 (Bifunctional levopimaradiene synthase, chloroplastic): enables, EXP PMID:23370714

copalyl diphosphate synthase activity (molecular function, GO:0050559)
- TPS-LAS1: enables, EXP PMID:23370714

levopimaradiene synthase activity (molecular function, GO:0052678)
- TPS-LAS1: enables, EXP PMID:23370714

methionine adenosyltransferase activity (molecular function, GO:0004478)
- METK (S-adenosylmethionine synthase): enables, ISS

pinene synthase activity (molecular function, GO:0050550)
- TPS-(-)A/Bpin1: enables, IDA PMID:23679205
- TPS-(-)Apin1: enables, IDA PMID:23679205
- TPS-(+)Apin1: enables, IDA PMID:23679205
- TPS-(-)Bpin2: enables, IDA PMID:23679205
- TPS-(-)Bpin1: enables, IDA PMID:23679205

terpene synthase activity (molecular function, GO:0010333)
- TPS-(-)Bphell1: enables, IDA PMID:23679205
- TPS-(-)A/Bpin1: enables, IDA PMID:23679205
- TPS-(-)Apin1: enables, IDA PMID:23679205
- TPS-(+)Apin1: enables, IDA PMID:23679205
- TPS-(+)3car2: enables, IDA PMID:23679205
- TPS-Aterp: enables, IDA PMID:23679205
- TPS-mono2: enables, IDA PMID:23679205
- TPS-(+)3car1: enables, IDA PMID:23679205
- TPS-(-)Bpin2: enables, IDA PMID:23679205
- TPS-(-)Bpin1: enables, IDA PMID:23679205
- TPS-mono1: enables, IDA PMID:23679205
